Set: Subparafascicular nucleus
Species: Mus musculus (genes given as human orthologs)
Database: Harmonizome dataset Allen Brain Atlas Adult Mouse Brain Tissue Gene Expression Profiles
Description: The term subparafascicular nucleus refers to a cell group located ventral to the parafascicular nucleus in the thalamus. Identified by internal structure, it is present in the human ( Mai-1997 ), the macaque ( Paxinos-2009a ), the rat ( Swanson-1998 ), and the mouse ( Hof-2000 ). (Uber Anatomy Ontology, UBERON_0016641)
Set type: tissue
Association: gene-tissue associations by differential expression of gene across tissues
Measurement: gene expression by in situ hybridization

High expression (161):
MAP3K21, IL9R, AMN, GK, MEX3C, RPGR, SYCP1, RGR, MEX3D, ARHGAP29, SLC22A16, EHF, IL5, PMS1, NCAPG, C9orf152, GC, TMEM132C, IL12A, INTS4, GFRA4, CES5A, LCN8, C4orf51, TSGA13,
VWDE, SLCO1B3, FRMPD2, THOC1, BLM, MEPE, SURF6, LCA5L, KRT31, OR52I2, OAZ3, GHDC, PLA2G1B, TRPA1, ITGAE, DEPDC1B, MYNN, ADGRF5, IQCK, TH, EFL1, VAC14, SLC22A2, TIPRL, TMEM170A,
CTRC, SHD, RECQL4, PRMT7, CBLN2, MLYCD, RIPPLY2, ZYG11A, TRMT10B, GTF2H4, BPIFB3, DNAJC13, C21orf91, CBLN4, RNASE12, DUSP12, PRDM6, LSS, FPR2, YWHAQ, PDCD1, STPG4, GUCY2C, OR51B6, FGF16,
KRT16, STX2, GTSF1L, POU4F3, DNAJC3, LSM11, LCP2, PSTPIP1, LIN28A, KIZ, RNF213, NUP210L, VGLL1, YDJC, TUBB2A, TNNT1, ASPRV1, GGPS1, GATA3, BTBD16, SLC25A38, RHCG, TIPE1, NCK1, G3BP2,
FAM76B, CLPTM1L, MRGPRF, ZNF287, CAMSAP1, TUBA1B, TBC1D22A, PLXNB3, GALK2, LRRC71, TGM5, ZNF665, ZNF416, NELL1, ILDR1, TFCP2L1, TMEM82, CTPS1, XYLT2, PLB1, BEND7, SYT9, SHISA2, RAB38, STAG3,
CAVIN4, ABHD12B, SLC25A37, ZSCAN21, PLEC, CDK1, CDKN2A, VWCE, P2RX7, PEX2, SPNS3, LHFPL2, NUDT13, TXK, BICDL2, VANGL1, ADAMTS15, SLC6A3, KIRREL1, GABRA4, GDAP2, APBB1IP, RPP25, SLC10A2, DYTN,
TDRD6, YBEY, PPP3R2, IL1B, CPXCR1, TFF1, TSPO2, GPR12, SLC28A1, OR4K2, TMC5

Low expression (175):
GLOD5 SPMIP8 TNIP3 SMOC2 C1orf115 ALPG CALR3 ZNF711 C2orf81 PRSS22 KRT1 ADRA2C BOLA1 MRPL24 SPEF2 LIPH OR56A4 HYLS1 HHAT ARMH1 MIOX SLC44A5 OR1D2 CCDC73 RGSL1
BTG3 DPP3 EPO C1QTNF3 CFAP58 C2orf80 SPACA9 C12orf71 CDKL4 LRIT1 LGALS3 GALNT7 NEK6 NEK8 CEL CCDC178 GRPEL2 TBC1D8B FSCN3 HEBP2 CFI SALL3 HOXD13 ATF1 LEP
HSD3B1 ASTE1 AOX1 GP9 CD84 NMRK2 ZNF408 MEI1 RC3H1 POU2F3 OR1S1 FSIP1 BMP3 COMMD2 OR13G1 MOCOS PTH C20orf173 BLZF1 CIB1 BAZ1A ATL2 PCLAF SLC67A2 MAGEB5
ELF3 IGSF6 GPR156 LEO1 BPIFA3 LCMT2 SLC30A10 TIGD4 B3GALT1 GEMIN5 GATA6 NAGK RABL3 SIM1 C4orf17 CFAP57 IL2RA PRSS38 CCDC80 KRT71 MAPKAPK3 PAK6 FOXF1 ADH1C BHLHE23
LY86 TOMM40 DENND4C SPTLC3 HSF2 YAE1 CD19 MORN5 HUNK RPGRIP1L GDF9 IFNE OSR1 EPHX1 TRIM55 BOC PATL2 TSR3 PLD1 ADTRP TRPV2 QRFP ANKDD1B C8orf58 MRGPRG
DGKZ ABHD2 VGLL2 TBX15 SMC1B TFAP2B SDR42E1 DNAH12 CELA2A PSMB6 C11orf91 PRADC1 MYBPC1 PRLHR DNASE1L1 CEP192 BET1 CD22 PRDM16 SRD5A2 BTK MCM9 SCN3A RCOR2 PGR
EFHC1 TRIM6-TRIM34 MPEG1 MOS NUFIP2 KLHDC8B TCOF1 CDC73 PPP1R3B HSPB6 PTS RPA3 ATF6 CIMIP5 P2RX2 IBSP SMPX PSMD12 RNF41 TMTC1 SLC25A31 HYKK TBC1D12 MMP21 PARP9
